Organism: Xenopus tropicalis
Source: Gene Ontology annotations
Aspect: biological process
Evidence codes: IBA biological aspect of ancestor; IEA electronic annotation; ISS sequence or structural similarity

Genes annotated directly (5):
- bscl2 (Berardinelli-Seip congenital lipodystrophy 2 (seipin)): involved in, IBA
- fitm1 (fat storage-inducing transmembrane protein 1): acts upstream of or within, IEA | involved in, IBA
- fitm2 (fat storage-inducing transmembrane protein 2): acts upstream of or within, IEA | involved in, IBA
- aup1: acts upstream of or within, ISS
- ldah: involved in, IBA

Further genes annotated to more specific terms (7):
cds1, cds2, cidea, cideb, cidec, zfyve1, zfyve1l

GO term: lipid droplet organization
A process that is carried out at the cellular level which results in the assembly, arrangement of constituent parts, or disassembly of a lipid particle.
Identifier: GO:0034389
Synonyms: adiposome organization; lipid body organization; lipid particle organisation; lipid particle organization
Parent terms: is a organelle organization
Child terms with annotated genes: lipid droplet formation (8); lipid droplet fusion (4)
